pyrimidine nucleoside catabolic process
Homo sapiens, Harmonizome dataset GO Biological Process Annotations 2015

The chemical reactions and pathways resulting in the breakdown of one of a family of organic molecules consisting of a pyrimidine base covalently bonded to a sugar ribose (a ribonucleoside) or deoxyribose (a deoxyribonucleoside). (Gene Ontology, GO_0046135)

Link: http://amigo.geneontology.org/amigo/term/GO:0046135
Set type: biological process

Genes (21):
AGXT2, AICDA, APOBEC1, APOBEC2, APOBEC3C, APOBEC3F, APOBEC3G, APOBEC3H, CDA, DPYD, DPYS, ENTPD4, NT5C, NT5C1A, NT5C3A, NT5E, NT5M, TYMP, UPB1, UPP1, UPP2
